# THAP2 (THAP domain containing 2)

Organism: Homo sapiens
Source: ChEA3 tissue library, prostate
Content: genes co-expressed with the factor in samples of this tissue

Co-expressed genes (300):
PMAIP1, IL1RN, NFKBIA, TANK, ABI1, CXCL1, PLAUR, SRI, BMP2, FOXN2, PPP4R4, CD55, BCL2L10, DDX47, TNFAIP3, LURAP1L, EDN1, IL36G, CDK7, FTLP14, IL13RA2, KLF5, IFNGR2, ZNF165, GSDMC,
SERPINB8, CCL20, CXCL8, C3orf52, SERPINB2, NCK1, RPS2P44, PYROXD1, RASSF9, TM4SF1, CXCL2, RAB1A, IL20, KCMF1, SACK1B, ANXA1, SOWAHC, DYNLT3, BTG3, LYPD3, TNF, IFIT5, RAB9A, AC007041.2, ARL14,
NCOA7, CTC-287O8.1, VCPKMT, MYO1B, GORAB, S100A10, RARS2, TRMT11, VRK2, TAF1B, MED21, SGMS2, ARHGAP42, SQOR, CXCL3, RND3, ITGA2, OSER1, FUNDC1, UNC50, ZXDB, DUSP10, EID3, ELF1, SMCO2,
TGDS, PRDM1, SGPP2, ARSJ, SERTAD2, RIOK3, PITPNB, PPTC7, UTP25, SELENOS, IFNGR1, COQ10B, DUSP11, SLK, FAS, GCLM, NGDN, NOP56P3, RP11-689E3.2, LIG4, GSKIP, GADD45A, IRAK2, ACYP1, UBE2D1,
HIGD1A, SLC31A2, ATP5MC1P6, SELENOK, VSNL1, LGALS3, GPR87, TNFRSF21, MYL12B, NFE2L2, RAB32, VPS4B, RGS20, RP11-95M15.2, SERPINB3, NR2C1, HBEGF, RRAD, DAPP1, FOXQ1, TXN, RP11-638I2.10, CDC26, GAREM1, AKIRIN2,
RBBP8, CLCF1, TXNDC9, SNAI2, DERA, CDV3, IFNE, MED10, AVPI1, GAPDHP49, IER3, PDCD10, RP11-113K21.3, RIPK2, MYL12A, MIMS1, CLDN1, SERPINB5, NFKB1, CD59, ZDHHC6, ZMYM5, RP11-385D13.1, MPZL2, MALL,
AF001550.9, EREG, VPS29, CLDND1, RAP2B, RLIG1, MCUB, TGIF1, PIBF1, NRBF2, SLC15A4, IL7, B3GNT5, RTTN, ZC3H12C, RP11-107K17.2, DPH3, CAB39, ECHDC1, DYNLT1, CERS3, GJB6, DSC3, SPRYD7, NXT2,
GTF2F2, HTATIP2, CPNE8, ELK3, LYLDT1, PTGS2, SFR1, PHLDA1, INHBA, ENKUR, SOCS1, ATL1, RP11-15J10.1, S100A11, MAP3K8, CLMB, SPRY2, NIP7, BLOC1S2, SERPINB1, PLEK2, TVP23B, OTUD4, PELI1, SAT1,
FLRT3, ZSCAN12P1, DDX18, HRH1, IFT43, LPXN, DGUOK, TTC9, LMO7, RRAS2, RAB38, B3GNT2, RP11-217O12.1, ABHD17B, SIRT1, MET, ITGB8, CEACAM1, IFNA20P, LIPM, CSTF3, RGS17P1, TES, BIRC3, MAP1LC3B,
FAM89A, EIF1B, VEZT, CH17-258A22.4, CDYL, UGCG, BCL10, TNFAIP8, ATP5MFP6, GALNT5, KRTAP3-1, TAF4B, GCSAM, C11orf91, PSMD14, CD63, RAMAC, GK, HSD17B12, ADGRF4, PSTPIP2, PLIN2, AKR1C1, SLC38A2, LRRC1,
SH3BGRL3, FGD6, CASP3, PLCXD2, MBIP, TBP, DHX32, SESTD1, MYZAP, LIMA1, CHIC2, KCNK1, SERPINE3, RPL36AP41, BLZF1, UGDH, MRPS10, TFB1M, CEACAM6, CHMP2B, CAV2, TXNL1, GOLT1B, ZSWIM6, STON2,
RAD51AP2, OFD1P1Y, ZCCHC7, NOC3L, ARPC2, ARL6IP6, YPEL5, IL1A, IL1R2, ENTPD7, PSMC1, PIGA, TACSTD2, RP11-287J9.1, KRT12, FEZ1, DHRS9, PNO1, PANX1, PLEKHF2, CREB5, GSTO1, SUCLA2, C14orf119, BMS1P8
